Organism: Homo sapiens
Source: miEAA, miRWalk GO mature

microRNAs (62):
hsa-let-7b-5p, hsa-let-7c-5p, hsa-miR-1-3p, hsa-miR-100-5p, hsa-miR-101-3p, hsa-miR-103a-3p, hsa-miR-122-5p, hsa-miR-124-3p, hsa-miR-126-3p, hsa-miR-128-3p, hsa-miR-1296-5p, hsa-miR-132-3p, hsa-miR-138-5p, hsa-miR-146a-5p, hsa-miR-148a-3p, hsa-miR-149-5p, hsa-miR-151a-3p, hsa-miR-155-5p, hsa-miR-15a-5p, hsa-miR-16-5p, hsa-miR-181a-5p, hsa-miR-181b-5p, hsa-miR-181c-5p, hsa-miR-182-5p, hsa-miR-183-5p,
hsa-miR-186-5p, hsa-miR-192-5p, hsa-miR-193b-3p, hsa-miR-196a-5p, hsa-miR-199a-5p, hsa-miR-200b-3p, hsa-miR-203a-3p, hsa-miR-21-5p, hsa-miR-215-5p, hsa-miR-216a-5p, hsa-miR-217-5p, hsa-miR-221-3p, hsa-miR-222-3p, hsa-miR-26b-5p, hsa-miR-29b-3p, hsa-miR-29c-3p, hsa-miR-30a-5p, hsa-miR-331-3p, hsa-miR-342-3p, hsa-miR-342-5p, hsa-miR-34a-5p, hsa-miR-34b-5p, hsa-miR-423-5p, hsa-miR-449a, hsa-miR-449b-5p,
hsa-miR-484, hsa-miR-505-3p, hsa-miR-505-5p, hsa-miR-615-3p, hsa-miR-744-5p, hsa-miR-877-3p, hsa-miR-9-5p, hsa-miR-92a-3p, hsa-miR-93-3p, hsa-miR-93-5p, hsa-miR-935, hsa-miR-98-5p

microRNA set: GO0005719 nuclear euchromatin
